# Activated NTRK2 signals through RAS

Organism: Homo sapiens
Source: Harmonizome dataset Reactome Pathways 2024
Set type: pathway
Association: protein-pathway associations from curated pathways
Measurement: association by literature curation

Genes (9):
- HRAS (HRas proto-oncogene, GTPase)
- SHC1 (SHC adaptor protein 1)
- NTRK2 (neurotrophic receptor tyrosine kinase 2)
- NTF4 (neurotrophin 4)
- NRAS (NRAS proto-oncogene, GTPase)
- KRAS (KRas proto-oncogene, GTPase)
- SOS1 (SOS Ras/Rac guanine nucleotide exchange factor 1)
- GRB2 (growth factor receptor bound protein 2)
- BDNF (brain derived neurotrophic factor)

Link: https://reactome.org/PathwayBrowser/#/R-HSA-9026519
